RPL36A-HNRNPH2 (Homo sapiens): relations recorded in curated interaction databases

RPL36A-HNRNPH2 interacts with FLOT1 (BioGRID) [PMID 34079125]; MAP2K3 (BioGRID) [PMID 36736316]; RPL36AL (IntAct) [PMID 27184079]; SERBP1 (BioGRID) [PMID 28695742]; TRIM67 (BioGRID) [PMID 36215168]; TUBB (BioGRID) [PMID 34079125].